# D-type glycerophospholipase activity

Organism: Danio rerio
Source: Gene Ontology annotations
Aspect: molecular function
Evidence codes: IBA biological aspect of ancestor; IDA direct assay; IEA electronic annotation

A glycerophospholipase activity that cleaves the second phosphodiester bond between the phosphate and phospholipid, releasing a phosphatidic acid.

Genes annotated directly (4):
- pld1a (phospholipase D1a): enables, IDA PMID:19389349; IEA; IBA
- pld1b (phospholipase D1b): enables, IEA; IBA
- si:ch211-168k14.2 (si:ch211-168k14.2): enables, IEA
- pld2 (phospholipase D2): enables, IEA; IBA

Further genes annotated to more specific terms (3):
- napepld (N-acyl phosphatidylethanolamine phospholipase D)
- notum1a (notum, palmitoleoyl-protein carboxylesterase a)
- pld6 (phospholipase D family, member 6)

Identifier: GO:0004630
Synonyms: D-type phospholipase activity; phospholipase D activity
Parent terms: is a glycerophospholipase activity; is a phosphoric diester hydrolase activity
Child terms with annotated genes: GPI anchor phospholipase D activity (1); cardiolipin phospholipase D activity (1); N-acylphosphatidylethanolamine-specific phospholipase D activity (1)
